# actin cortical patch localization

Organism: Bos taurus
Source: Gene Ontology annotations
Aspect: biological process
Evidence codes: IEA electronic annotation

Any process in which actin cortical patches are transported to, or maintained in, a specific location. An actin cortical patch is a discrete actin-containing structure found just beneath the plasma membrane in fungal cells.

Genes annotated directly (1):
- BIN3 (bridging integrator 3): involved in, IEA

Identifier: GO:0051666
Synonyms: actin cortical patch localisation; establishment and maintenance of actin cortical patch localization
Parent terms: is a cellular localization
